Relations of Homo sapiens MPDZ in curated interaction databases, through Pathway Commons

MPDZ interacts with ABCA1 (IntAct/HPRD) [PMID 16192269]; ABI2 (BioGRID) [PMID 33961781]; AMOT (IntAct/BioGRID) [PMID 16678097, 19615732, 24255178, 33961781, 34079125]; AMOTL1 (BioGRID) [PMID 33961781]; AMOTL2 (IntAct/BioGRID) [PMID 24255178, 33961781]; BAP1 (BioGRID) [PMID 35446349]; C11orf52 (BioGRID) [PMID 34079125]; C2CD4B (BioGRID) [PMID 33961781]; CAMK2A (HPRD) [PMID 15312654]; CCDC88C (BioGRID) [PMID 31268831]; CFTR (IntAct) [PMID 36012204]; CLDN1 (HPRD) [PMID 11689568]; CLDN5 (HPRD) [PMID 12403818]; COPS5 (IntAct) [PMID 18850735]; CRHR1 (BioGRID) [PMID 23576434]; CRK (IntAct/BioGRID) [PMID 26496610]; CSPG4 (HPRD) [PMID 10967549]; CTNNB1 (BioGRID) [PMID 34079125]; CYSLTR2 (IntAct) [PMID 29144123, 30126976]; DNAJC5 (BioGRID) [PMID 33957083]; DRD3 (BioGRID/HPRD) [PMID 14499480]; DUSP10 (BioGRID) [PMID 28675297]; ENO1 (BioGRID) [PMID 22658674]; EPB41L4A (BioGRID) [PMID 34079125]; ESR1 (IntAct/BioGRID) [PMID 31527615].
MPDZ interacts with F11R (HPRD) [PMID 11689568]; FAM124A (BioGRID) [PMID 33961781]; FGFR3 (BioGRID) [PMID 33961781]; FLOT1 (BioGRID) [PMID 34079125]; GLDC (BioGRID) [PMID 34244482]; GOLGA2 (BioGRID) [PMID 33961781]; GSK3A (BioGRID) [PMID 36779422]; GSK3B (BioGRID) [PMID 36779422]; HTR2A (IntAct) [PMID 11150294]; HTR2B (IntAct) [PMID 11150294]; HTR2C (IntAct/BioGRID/HPRD) [PMID 9537516, 11150294, 12682077]; KIF14 (BioGRID) [PMID 31586073, 33961781]; KIF15 (BioGRID) [PMID 33961781]; KIF22 (IntAct/BioGRID) [PMID 26496610]; KIT (BioGRID/HPRD) [PMID 11018522]; KTI12 (BioGRID) [PMID 33417976]; LATS1 (BioGRID) [PMID 34079125]; LATS2 (BioGRID) [PMID 24255178]; LIN7A (IntAct/BioGRID) [PMID 24366813, 33961781]; LIN7B (BioGRID) [PMID 33961781]; LIN7C (IntAct/BioGRID) [PMID 26186194, 28514442, 33961781]; LRFN4 (IntAct/BioGRID) [PMID 22677168, 33961781]; LURAP1 (BioGRID) [PMID 33961781]; LZTS2 (BioGRID) [PMID 33961781]; MAFB (BioGRID) [PMID 31822558].
MPDZ interacts with MAPK9 (BioGRID) [PMID 33961781]; MTNR1A (IntAct/BioGRID) [PMID 26514267]; NR4A1 (IntAct) [PMID 20195357]; NXF1 (BioGRID) [PMID 22658674]; OR1D2 (IntAct) [PMID 19909339]; OR2AG1 (IntAct) [PMID 19909339]; OR3A1 (IntAct) [PMID 19909339]; OSCP1 (BioGRID) [PMID 33961781]; PALS1 (IntAct/BioGRID) [PMID 24366813, 28514442, 33961781]; PARD3 (BioGRID) [PMID 33961781]; PELI2 (BioGRID) [PMID 34674267]; PKHD1 (BioGRID) [PMID 33961781]; PLEKHA1 (IntAct/BioGRID/HPRD) [PMID 11802782, 14516276]; PLEKHA2 (IntAct/BioGRID) [PMID 11802782, 14516276, 33961781]; PLEKHG5 (BioGRID) [PMID 33961781]; POLR1D (BioGRID) [PMID 35271311]; RASSF8 (BioGRID) [PMID 33961781]; RECQL4 (BioGRID) [PMID 29229926]; RHOF (BioGRID) [PMID 31871319]; RNF138 (BioGRID) [PMID 33961781]; RNF146 (BioGRID) [PMID 27521426]; RNF166 (IntAct/BioGRID) [PMID 26186194, 28514442, 33961781]; RNF5 (HPRD) [PMID 10967549]; SAPCD2 (BioGRID) [PMID 33961781]; SHMT2 (BioGRID) [PMID 22658674].
MPDZ interacts with SLC16A11 (IntAct) [PMID 28666119]; SMCHD1 (BioGRID) [PMID 33961781]; SNX3 (IntAct/BioGRID) [PMID 26496610]; SSTR3 (IntAct/BioGRID) [PMID 19071123]; SYNGAP1 (HPRD) [PMID 15312654]; TACC3 (BioGRID) [PMID 33961781]; TEAD1 (BioGRID) [PMID 33961781]; TEAD2 (HPRD) [PMID 11358867]; TNKS (BioGRID) [PMID 33961781]; TNKS2 (BioGRID) [PMID 33961781]; TP53 (IntAct) [PMID 22653443]; TP53BP2 (BioGRID) [PMID 33961781]; TRIM67 (BioGRID) [PMID 36215168]; TSC22D2 (BioGRID) [PMID 27337956]; VASP (BioGRID) [PMID 34079125]; VCL (IntAct/BioGRID) [PMID 26496610]; VIRMA (BioGRID) [PMID 29507755]; VPS26A (IntAct/BioGRID) [PMID 26496610]; WASF1 (BioGRID) [PMID 33961781]; WDR54 (BioGRID) [PMID 33961781]; WWC1 (BioGRID) [PMID 28720576, 33961781]; WWOX (BioGRID) [PMID 24550385]; XRCC5 (IntAct/BioGRID) [PMID 26496610]; YAP1 (IntAct/BioGRID/HPRD) [PMID 11358867, 24255178, 24366813, 25796446, 26933062, 30472188 and 1 more]; YWHAG (IntAct/BioGRID) [PMID 36931259].
MPDZ interacts with YWHAH (IntAct/BioGRID) [PMID 36931259]; ZNF664 (BioGRID) [PMID 33961781]; ZRANB1 (BioGRID) [PMID 33853758].
MPDZ is in a complex with AMOT (CORUM) [PMID 16678097]; AMOTL1 (CORUM) [PMID 16678097]; AMOTL2 (CORUM) [PMID 16678097]; ARHGAP17 (CORUM) [PMID 16678097]; MPP7 (CORUM) [PMID 16678097]; PALS1 (CORUM) [PMID 16678097]; PATJ (CORUM) [PMID 16678097].